GO term: sterol 14-demethylase activity
Species: Rattus norvegicus
Database: Gene Ontology annotations
Description: Catalysis of the reaction: a 14alpha-methyl steroid + 3 O2 + 3 reduced [NADPH-hemoprotein reductase] = a delta14 steroid + formate + 4 H+ + 4 H2O + 3 oxidized [NADPH-hemoprotein reductase].
Identifier: GO:0008398
Parent terms: is a oxidoreductase activity, acting on paired donors, with incorporation or reduction of molecular oxygen, reduced flavin or flavoprotein as one donor, and incorporation of one atom of oxygen; is a demethylase activity
Aspect: molecular function
Evidence codes: IDA direct assay; IEA electronic annotation; ISO sequence orthology

Genes annotated directly (1):
- Cyp51 (cytochrome P450, family 51): enables, IDA PMID:7581240; IDA PMID:7665087; IEA; ISO
